sensory perception of chemical stimulus
Drosophila melanogaster, Gene Ontology annotations

The series of events required for an organism to receive a sensory chemical stimulus, convert it to a molecular signal, and recognize and characterize the signal. This is a neurological process.

Identifier: GO:0007606
Synonyms: chemosensory perception
Parent terms: is a sensory perception
Child terms with annotated genes: sensory perception of smell (131); detection of chemical stimulus involved in sensory perception (191); sensory perception of taste (84)
Aspect: biological process
Evidence codes: IBA biological aspect of ancestor; IEP expression pattern; ISS sequence or structural similarity; NAS non-traceable author statement

Genes annotated directly (91):
- a10 (antennal protein 10): involved in, IEP PMID:16581978; NAS PMID:38694054
- CG30172 (uncharacterized protein): involved in, IEP PMID:16581978
- CheA29a (Chemosensory protein A 29a): involved in, IEP PMID:11904775
- CheA46a (Chemosensory protein A 46a): involved in, ISS PMID:11904775
- CheA56a (Chemosensory protein A 56a): involved in, ISS PMID:11904775
- CheA75a (Chemosensory protein A 75a): involved in, ISS PMID:11904775
- CheA7a (Chemosensory protein A 7a): involved in, ISS PMID:11904775
- CheA84a (Chemosensory protein A 84a): involved in, ISS PMID:11904775
- CheA86a (Chemosensory protein A 86a): involved in, ISS PMID:11904775
- CheA87a (Chemosensory protein A 87a): involved in, ISS PMID:11904775
- CheB38a (Chemosensory protein B 38a): involved in, ISS PMID:11904775
- CheB38b (Chemosensory protein B 38b): involved in, ISS PMID:11904775
- CheB38c (Chemosensory protein B 38c): involved in, ISS PMID:11904775
- CheB42a (Chemosensory protein B 42a): involved in, IEP PMID:11904775
- CheB42b (Chemosensory protein B 42b): involved in, ISS PMID:11904775
- CheB42c (Chemosensory protein B 42c): involved in, ISS PMID:11904775
- CheB53a (Chemosensory protein B 53a): involved in, ISS PMID:11904775
- CheB53b (Chemosensory protein B 53b): involved in, ISS PMID:11904775
- CheB74a (Chemosensory protein B 74a): involved in, ISS PMID:11904775
- CheB93a (Chemosensory protein B 93a): involved in, ISS PMID:11904775
- CheB93b (Chemosensory protein B 93b): involved in, ISS PMID:11904775
- CheB98a (Chemosensory protein A 98a): involved in, ISS PMID:11904775
- dpr10 (defective proboscis extension response 10): involved in, ISS PMID:11978823
- dpr11 (defective proboscis extension response 11): involved in, ISS PMID:11978823
- dpr12 (defective proboscis extension response 12): involved in, ISS PMID:11978823
- dpr13 (defective proboscis extension response 13): involved in, ISS PMID:11978823
- dpr14 (defective proboscis extension response 14): involved in, ISS PMID:11978823
- dpr15 (defective proboscis extension response 15): involved in, ISS PMID:11978823
- dpr16 (defective proboscis extension response 16): involved in, ISS PMID:11978823
- dpr17 (defective proboscis extension response 17): involved in, ISS PMID:11978823
- dpr18 (defective proboscis extension response 18): involved in, ISS PMID:11978823
- dpr19 (defective proboscis extension response 19): involved in, ISS PMID:11978823
- dpr2 (defective proboscis extension response 2): involved in, ISS PMID:11978823
- dpr20 (defective proboscis extension response 20): involved in, ISS PMID:11978823
- dpr3 (defective proboscis extension response 3): involved in, ISS PMID:11978823
- dpr4 (defective proboscis extension response 4): involved in, ISS PMID:11978823
- dpr5 (defective proboscis extension response 5): involved in, ISS PMID:11978823
- dpr6 (defective proboscis extension response 6): involved in, ISS PMID:11978823
- dpr7 (defective proboscis extension response 7): involved in, ISS PMID:11978823
- dpr8 (defective proboscis extension response 8): involved in, ISS PMID:11978823
- dpr9 (defective proboscis extension response 9): involved in, ISS PMID:11978823
- Obp18a (Odorant-binding protein 18a): involved in, ISS PMID:21527792
- Obp19a (Odorant-binding protein 19a): involved in, ISS PMID:21527792
- Obp19b (Odorant-binding protein 19b): involved in, ISS PMID:21527792
- Obp19c (Odorant-binding protein 19c): involved in, ISS PMID:21527792
- Obp19d (Odorant-binding protein 19d): involved in, ISS PMID:21527792
- Obp22a (Odorant-binding protein 22a): involved in, ISS PMID:21527792
- Obp28a (Odorant-binding protein 28a): involved in, ISS PMID:21527792
- Obp44a (Odorant-binding protein 44a): involved in, ISS PMID:21527792
- Obp46a (Odorant-binding protein 46a): involved in, ISS PMID:21527792
- Obp47a (Odorant-binding protein 47a): involved in, ISS PMID:21527792
- Obp47b (Odorant-binding protein 47b): involved in, ISS PMID:21527792
- Obp49a (Odorant-binding protein 49a): involved in, ISS PMID:21527792
- Obp50a (Odorant-binding protein 50a): involved in, ISS PMID:21527792
- Obp50b (Odorant-binding protein 50b): involved in, ISS PMID:21527792
- Obp50c (Odorant-binding protein 50c): involved in, ISS PMID:21527792
- Obp50d (Odorant-binding protein 50d): involved in, ISS PMID:21527792
- Obp50e (Odorant-binding protein 50e): involved in, ISS PMID:21527792
- Obp51a (Odorant-binding protein 51a): involved in, ISS PMID:21527792
- Obp56a (Odorant-binding protein 56a): involved in, ISS PMID:21527792
- Obp56b (Odorant-binding protein 56b): involved in, ISS PMID:21527792
- Obp56c (Odorant-binding protein 56c): involved in, ISS PMID:21527792
- Obp56d (Odorant-binding protein 56d): involved in, ISS PMID:21527792
- Obp56e (Odorant-binding protein 56e): involved in, ISS PMID:21527792
- Obp56f (Odorant-binding protein 56f): involved in, ISS PMID:21527792
- Obp56g (Odorant-binding protein 56g): involved in, ISS PMID:21527792
- Obp56h (Odorant-binding protein 56h): involved in, ISS PMID:21527792
- Obp56i (Odorant-binding protein 56i): involved in, ISS PMID:21527792
- Obp57a (Odorant-binding protein 57a): involved in, ISS PMID:21527792
- Obp57b (Odorant-binding protein 57b): involved in, ISS PMID:21527792
- Obp57c (Odorant-binding protein 57c): involved in, ISS PMID:21527792
- Obp57d (Odorant-binding protein 57d): involved in, ISS PMID:21527792
- Obp57e (Odorant-binding protein 57e): involved in, ISS PMID:21527792
- Obp58b (Odorant-binding protein 58b): involved in, ISS PMID:21527792
- Obp58c (Odorant-binding protein 58c): involved in, ISS PMID:21527792
- Obp58d (Odorant-binding protein 58d): involved in, ISS PMID:21527792
- Obp59a (Odorant-binding protein 59a): involved in, ISS PMID:21527792
- Obp69a (Odorant-binding protein 69a): involved in, ISS PMID:21527792
- Obp73a (Odorant-binding protein 73a): involved in, ISS PMID:21527792
- Obp83a (Odorant-binding protein 83a): involved in, ISS PMID:21527792
- Obp83b (Odorant-binding protein 83b): involved in, ISS PMID:21527792
- Obp83cd (Odorant-binding protein 83cd): involved in, ISS PMID:21527792
- Obp83ef (Odorant-binding protein 83ef): involved in, ISS PMID:21527792
- Obp83g (Odorant-binding protein 83g): involved in, ISS PMID:21527792
- Obp84a (Odorant-binding protein 84a): involved in, ISS PMID:21527792
- Obp8a (Odorant-binding protein 8a): involved in, ISS PMID:21527792
- Obp93a (Odorant-binding protein 93a): involved in, ISS PMID:21527792
- Obp99a (Odorant-binding protein 99a): involved in, ISS PMID:21527792
- Obp99b (Odorant-binding protein 99b): involved in, ISS PMID:21527792
- Obp99c (Odorant-binding protein 99c): involved in, ISS PMID:21527792
- Obp99d (Odorant-binding protein 99d): involved in, ISS PMID:21527792

Genes annotated directly: involved in, IBA (4):
- CG42260 (uncharacterized protein)
- CngA (Cyclic nucleotide-gated ion channel subunit A)
- Galphaf (G protein alpha subunit f)
- Galphas (G protein alpha subunit s)

Further genes annotated to more specific terms (228):
Ac78C, acj6, alka, Amt, Arr1, Arr2, ATP8B, Cam, Desi, dpr1, Dyrk2, eag, Galphao, Galphaq, geko, Ggamma30A, Gr10a, Gr10b, Gr21a, Gr22a, Gr22b, Gr22c, Gr22d, Gr22e, Gr22f,
Gr23a, Gr28a, Gr28b, Gr2a, Gr32a, Gr33a, Gr36a, Gr36b, Gr36c, Gr39a, Gr39b, Gr43a, Gr47a, Gr47b, Gr57a, Gr58a, Gr58b, Gr58c, Gr59a, Gr59b, Gr59c, Gr59d, Gr59e, Gr59f, Gr5a,
Gr61a, Gr63a, Gr64a, Gr64b, Gr64c, Gr64d, Gr64e, Gr64f, Gr66a, Gr68a, Gr77a, Gr85a, Gr89a, Gr8a, Gr92a, Gr93a, Gr93b, Gr93c, Gr93d, Gr94a, Gr97a, Gr98a, Gr98b, Gr98c, Gr98d,
Gr9a, Grl65a, iav, Ir100a, Ir10a, Ir11a, Ir20a, Ir21a, Ir25a, Ir31a, Ir40a, Ir41a, Ir47a, Ir48b, Ir48c, Ir51b, Ir52a, Ir52b, Ir52c, Ir52d, Ir54a, Ir56a, Ir56b, Ir56c, Ir56d,
Ir60a, Ir60b, Ir60d, Ir60e, Ir62a, Ir64a, Ir67a, Ir67b, Ir67c, Ir68a, Ir68b, Ir75a, Ir75b, Ir75c, Ir75d, Ir76a, Ir76b, Ir7a, Ir7b, Ir7c, Ir7d, Ir7e, Ir7f, Ir7g, Ir84a,
Ir85a, Ir87a, Ir8a, Ir92a, Ir93a, Ir94a, Ir94b, Ir94c, Ir94d, Ir94e, Ir94f, Ir94g, Ir94h, Itpr, Kap3, Klp64D, Klp68D, lush, Mvl, mys, norpA, Obp85a, Oct-TyrR, Or10a, Or13a,
Or19a, Or19b, Or1a, Or22a, Or22b, Or22c, Or23a, Or24a, Or2a, Or30a, Or33a, Or33b, Or33c, Or35a, Or42a, Or42b, Or43a, Or43b, Or45a, Or45b, Or46a, Or47a, Or47b, Or49a, Or49b,
Or56a, Or59a, Or59b, Or59c, Or63a, Or65a, Or65b, Or65c, Or67a, Or67b, Or67c, Or67d, Or69a, Or71a, Or74a, Or7a, Or82a, Or83a, Or83c, Or85a, Or85b, Or85c, Or85d, Or85e, Or85f,
Or88a, Or92a, Or94a, Or94b, Or98a, Or98b, Or9a, Orco, OS9, OtopLa, pdm3, ppk, ppk11, ppk19, ppk26, ppk30, pros, rdgA, rdgB, Rh50, Sh, SKIP, Snmp1, Tk, TkR99D,
Tmc, Trhn, TrpA1
